amino acid metabolic process
Candidozyma auris, Gene Ontology annotations

The chemical reactions and pathways involving amino acids, carboxylic acids containing one or more amino groups.

Identifier: GO:0006520
Synonyms: cellular amino acid metabolic process; cellular amino acid metabolism
Parent terms: is a primary metabolic process
Child terms with annotated genes: arginine metabolic process (12); aspartate metabolic process (1); glutamate metabolic process (6); amino acid biosynthetic process (63); amino acid catabolic process (20); aromatic amino acid metabolic process (25); branched-chain amino acid metabolic process (13); amino acid activation (69); proteinogenic amino acid metabolic process (85); non-proteinogenic amino acid metabolic process (10)
Aspect: biological process
Evidence codes: IEA electronic annotation

Genes annotated directly: acts upstream of or within, IEA (32):
- CJI97_003721
- B9J08_000460
- B9J08_002478
- CJI97_004678
- GDH2 (glutamate dehydrogenase (NAD(+)))
- B9J08_002764
- CJI97_004256
- CJI97_000460
- B9J08_003646
- B9J08_000042
- CJI97_002152
- B9J08_004798
- B9J08_000055
- CJI97_000741
- CJI97_003587
- B9J08_001967
- B9J08_003514
- CJI97_004654
- CJI97_000061
- B9J08_003046
- CJI97_002819
- CJI97_002021
- B9J08_004696
- CJI97_000767
- CJI97_002269
- CJI97_001846
- B9J08_000766
- B9J08_002078
- B9J08_003105
- B9J08_005428
- B9J08_000740
- B9J08_004774

Further genes annotated to more specific terms (175):
B9J08_003791, CJI97_002308, B9J08_001156, B9J08_004297, B9J08_002185, B9J08_000613, CJI97_003575, CJI97_003782, CJI97_002426, CJI97_004187, B9J08_001447, CJI97_005307, CJI97_000524, CJI97_003863, B9J08_000522, B9J08_002375, CJI97_000382, B9J08_001624, B9J08_002115, B9J08_000409, B9J08_005057, B9J08_000200, B9J08_000356, B9J08_002116, CJI97_002190,
CJI97_001069, CJI97_002791, B9J08_005539, B9J08_005516, CJI97_002306, CJI97_002234, CJI97_003365, MET6, B9J08_001999, CJI97_004834, B9J08_003742, B9J08_002043, CJI97_002539, B9J08_000484, CJI97_001719, CJI97_004354, B9J08_002826, CJI97_001430, B9J08_002651, B9J08_002778, B9J08_005518, CJI97_004088, CJI97_004219, B9J08_004292, B9J08_002130,
B9J08_000789, CJI97_002304, CJI97_004671, B9J08_002453, CJI97_002833, CJI97_005391, CJI97_005123, B9J08_003918, B9J08_005210, CJI97_002704, CJI97_002458, B9J08_000015, B9J08_003271, B9J08_001878, CJI97_000484, CJI97_003954, B9J08_003840, CJI97_003537, CJI97_005710, CJI97_001484, CJI97_000020, CJI97_002321, CJI97_000409, B9J08_001645, CJI97_001191,
B9J08_001591, B9J08_004659, B9J08_000820, CJI97_005329, CJI97_003514, CJI97_001665, CJI97_002305, CJI97_003796, CJI97_001597, B9J08_001122, CJI97_000789, B9J08_000755, B9J08_003882, B9J08_001578, CJI97_003816, CJI97_003855, CJI97_005141, CJI97_003017, B9J08_003722, B9J08_002708, CJI97_000356, CJI97_001533, CJI97_005313, CJI97_004463, B9J08_001413,
CJI97_000465, CJI97_000379, CJI97_003346, CJI97_001450, CJI97_005076, CJI97_002332, B9J08_003205, CJI97_003331, B9J08_003452, CJI97_000022, CJI97_004721, B9J08_003708, B9J08_005225, B9J08_001095, B9J08_005231, CJI97_000203, B9J08_004730, CJI97_001686, CJI97_004208, CJI97_003292, CJI97_002682, B9J08_000013, B9J08_003934, B9J08_001073, CJI97_000274,
B9J08_003517, B9J08_003290, B9J08_001756, B9J08_001765, B9J08_003609, CJI97_000230, B9J08_003217, CJI97_001329, CJI97_004595, B9J08_000273, B9J08_004993, CJI97_003946, B9J08_004400, CJI97_001157, B9J08_000856, CJI97_004103, B9J08_000058, CJI97_002307, CJI97_004770, CJI97_004793, CJI97_001216, B9J08_004145, B9J08_001049, CJI97_004359, B9J08_003256,
CJI97_001511, CJI97_001997, CJI97_001913, CJI97_003913, B9J08_002303, CJI97_004523, CJI97_000687, CJI97_003178, B9J08_002629, CJI97_005598, CJI97_000994, CJI97_003604, CJI97_002881, B9J08_002113, CJI97_003156, CJI97_005293, CJI97_003405, B9J08_004561, B9J08_001797, CJI97_002417, B9J08_003330, CJI97_003682, CJI97_000874, B9J08_003501, B9J08_000975
